Organism: Mus musculus
Source: miEAA, GO Annotations indirect mature

microRNAs (9):
- mmu-miR-185-5p
- mmu-miR-340-5p
- mmu-miR-3473a
- mmu-miR-741-3p
- mmu-miR-882
- mmu-miR-758-3p
- mmu-miR-15a-5p
- mmu-miR-181a-5p
- mmu-miR-9-5p

microRNA set: actomyosin, myosin complex part (GO:0042642)
